Organism: Homo sapiens
Source: CellMarker 2.0
Tissue: Intervertebral disc
Condition: normal

Marker genes (4):
- MYL9 (myosin light chain 9): experiment (PMID 34400611)
- MCAM (melanoma cell adhesion molecule): experiment (PMID 34400611)
- TAGLN (transgelin): experiment (PMID 34400611)
- ACTA2 (actin alpha 2, smooth muscle): experiment (PMID 34400611)

Cell type: Pericyte, Intervertebral disc
Cell Ontology: CL:0000669
Papers: Spatially defined single-cell transcriptional profiling characterizes diverse chondrocyte subtypes and nucleus pulposus progenitors in human intervertebral discs. Bone research 2021 (PMID 34400611)
